# Separation of Sister Chromatids

Organism: Homo sapiens
Source: Harmonizome dataset Reactome Pathways 2014
Set type: pathway

Genes (161):
AHCTF1, ANAPC1, ANAPC10, ANAPC11, ANAPC2, ANAPC4, ANAPC5, ANAPC7, AURKB, B9D2, BIRC5, BUB1, BUB1B, BUB3, CDC16, CDC20, CDC23, CDC26, CDC27, CDCA5, CDCA8, CENPA, CENPC, CENPE, CENPF,
CENPH, CENPI, CENPK, CENPL, CENPM, CENPN, CENPO, CENPP, CENPQ, CENPS, CENPT, CENPU, CKAP5, CLASP1, CLASP2, CLIP1, DSN1, ERCC6L, ESPL1, HDAC8, INCENP, ITGB3BP, KIF18A, KIF2A, KIF2B,
KIF2C, KNL1, KNTC1, MAD1L1, MAD2L1, MAPRE1, MIS12, NDC80, NDE1, NDEL1, NSL1, NUDC, NUF2, NUP107, NUP133, NUP160, NUP37, NUP43, NUP85, NUP98, PAFAH1B1, PDS5A, PDS5B, PLK1, PMF1,
PPP1CC, PPP2CA, PPP2CB, PPP2R1A, PPP2R1B, PPP2R5A, PPP2R5B, PPP2R5C, PPP2R5D, PPP2R5E, PSMA1, PSMA2, PSMA3, PSMA4, PSMA5, PSMA6, PSMA7, PSMA8, PSMB1, PSMB10, PSMB11, PSMB2, PSMB3, PSMB4, PSMB5,
PSMB6, PSMB7, PSMB8, PSMB9, PSMC1, PSMC2, PSMC3, PSMC4, PSMC5, PSMC6, PSMD1, PSMD10, PSMD11, PSMD12, PSMD13, PSMD14, PSMD2, PSMD3, PSMD4, PSMD5, PSMD6, PSMD7, PSMD8, PSMD9, PSME1,
PSME2, PSME3, PSME4, PSMF1, PTTG1, RAD21, RANBP2, RANGAP1, RCC2, RPS27, RPS27A, SEC13, SEH1L, SGO1, SGO2, SKA1, SKA2, SMC1A, SMC3, SPC24, SPC25, SPDL1, STAG1, STAG2, TAOK1,
UBA52, UBB, UBC, UBE2C, UBE2D1, UBE2E1, WAPL, XPO1, ZW10, ZWILCH, ZWINT

Link: http://www.reactome.org/PathwayBrowser/#/R-HSA-2467813
